ribosomal large subunit biogenesis (GO:0042273)
Danio rerio, FishEnrichr library GO Biological Process 2018

Set type: genes annotated to a Gene Ontology biological process

Genes (51):
- aamp (angio associated migratory cell protein)
- brix1 (biogenesis of ribosomes BRX1)
- ebna1bp2 (EBNA1 binding protein 2)
- fbxw8 (F-box and WD repeat domain containing 8)
- heatr3 (HEAT repeat containing 3)
- las1l (LAS1 like ribosome biogenesis factor)
- mak16 (MAK16 homolog (S. cerevisiae))
- mdn1 (midasin AAA ATPase 1)
- mrpl1 (mitochondrial ribosomal protein L1)
- mrpl11 (mitochondrial ribosomal protein L11)
- mrpl20 (mitochondrial ribosomal protein L20)
- mrto4 (MRT4 homolog, ribosome maturation factor)
- nhp2 (NHP2 ribonucleoprotein homolog (yeast))
- nip7 (NIP7 nucleolar pre-rRNA processing protein)
- noc2l (NOC2-like nucleolar associated transcriptional repressor)
- nop16 (NOP16 nucleolar protein homolog (yeast))
- nop2 (NOP2 nucleolar protein homolog (yeast))
- npm1a (nucleophosmin 1a)
- npm1b (nucleophosmin 1b)
- nsa2 (NSA2 ribosome biogenesis homolog (S. cerevisiae))
- nwd2 (NACHT and WD repeat domain containing 2)
- pak1ip1 (PAK1 interacting protein 1)
- ppan (peter pan homolog)
- rpf1 (ribosome production factor 1 homolog)
- rpf2 (ribosome production factor 2 homolog)
- rpl10 (ribosomal protein L10)
- rpl10a (ribosomal protein L10a)
- rpl11 (ribosomal protein L11)
- rpl12 (ribosomal protein L12)
- rpl14 (ribosomal protein L14)
- rpl23a (ribosomal protein L23a)
- rpl24 (ribosomal protein L24)
- rpl26 (ribosomal protein L26)
- rpl3 (ribosomal protein L3)
- rpl35a (ribosomal protein L35a)
- rpl5a (ribosomal protein L5a)
- rpl5b (ribosomal protein L5b)
- rpl6 (ribosomal protein L6)
- rpl7a (ribosomal protein L7a)
- rplp0 (ribosomal protein, large, P0)
- rrp15 (ribosomal RNA processing 15 homolog)
- rrs1 (ribosome biogenesis regulator 1 homolog)
- rsl1d1 (ribosomal L1 domain containing 1)
- rsl24d1 (ribosomal L24 domain containing 1)
- snu13a (SNU13 homolog, small nuclear ribonucleoprotein a (U4/U6.U5))
- snu13b (SNU13 homolog, small nuclear ribonucleoprotein b (U4/U6.U5))
- surf6 (surfeit 6)
- wdr18 (WD repeat domain 18)
- wdr37 (WD repeat domain 37)
- wdr74 (WD repeat domain 74)
- znf622 (zinc finger protein 622)
